chondrodysplasia punctata
Mus musculus, Rat Genome Database disease ontology annotations

A syndrome that is characterized by abnormal calcification of the epiphyses, causing stippling in radiography.

Identifier: DOID:2581
Synonyms: chondrodysplasia calcificans congenita; chondrodysplasia punctata congenita; chondrodysplasia punctata syndrome; chondrodystrophia calcificans congenita; dysplasia epiphysialis punctata; stippled epiphyses
Parent terms: is a monogenic disease; is a syndrome; is a osteochondrodysplasia
Child terms with annotated genes: X-linked chondrodysplasia punctata 1 (2); X-linked chondrodysplasia punctata 2 (2); rhizomelic chondrodysplasia punctata (5)
Evidence codes: IAGP association of genotype and phenotype; ISO sequence orthology

Genes annotated directly (1):
- Ebp (EBP cholestenol delta-isomerase): IAGP PMID:10391218; ISO from CTD PMID:18176751

Further genes annotated to more specific terms (7):
Nsdhl, Gnpat, Far1, Pex7, Hdac6, Agps, Pex5
